Organism: Danio rerio
Source: Alliance of Genome Resources disease annotations
Evidence codes: IEA electronic annotation

Associated genes (1):
- timm50 (translocase of inner mitochondrial membrane 50 homolog (S. cerevisiae)): implicated via orthology, IEA based on TIMM50 (Hsa)

Disease: 3-methylglutaconic aciduria type 9
A 3-methylglutaconic aciduria that has material basis in homozygous mutation in the TIMM50 gene on chromosome 19q13.2.
Identifier: DOID:0070002
Synonyms: 3-methylglutaconic aciduria type IX; 3-methylglutaconic aciduria type IX, MGCA9; 3-methylglutaconic acuduria type IX, MGCA9; MGCA9; TIMM50-RELATED CONDITION
Parent terms: is a autosomal recessive disease; is a 3-methylglutaconic aciduria
